Organism: Mus musculus
Source: MSigDB 2026.2.Mm, Mammalian Phenotype Ontology

Members (10):
Axin1, Cnbp, Csk, Efna5, Otx2, Ovol2, Pabir1, Pdpk1, Rtel1, Ssbp3

Set: MP_ABNORMAL_CEPHALIC_NEURAL_FOLD_MORPHOLOGY
any structural anomaly of the elevated margins of the neural groove that are located in the future cephalic region of the embryo
Exact source: MP:0011259
